# MUTZ8

Organism: Homo sapiens
Source: Harmonizome dataset DepMap CRISPR Gene Dependency
Set type: cell line
Association: gene-cell line associations by sensitivity of cell line to gene knockdown
Measurement: relative cell proliferation

Acute Myeloid Leukemia cell line (Cancer Dependency Map)

Genes (754):
ITGB1BP2, SYAP1, SLC22A14, CSF2RB, RNF220, SAMD5, SEC24B, JAK2, SUFU, ANKRD46, GJB4, NEK11, ZBTB16, TAB2, C15orf40, UQCC5, FSTL3, HOMER1, HHEX, HOOK1, EPX, DNAJC5, LINGO2, SHC4, BTBD6,
OR1G1, FGD2, TMEM267, CYP26B1, NOL4L, OCA2, CYP26C1, OR6X1, CFAP161, LONRF1, TMCO5A, OSM, EDN3, CFAP36, ANXA13, TRIML1, CACFD1, OC90, LARP4B, CCHCR1, TBC1D5, SLC2A13, SIRT5, TMEM150B, GBP1,
CCDC169, CCDC85A, RIMS3, MEGF11, USP3, VRK3, C1QL3, RSPO2, ALS2CL, ISM2, IL12B, FOXP1, EXOC3L4, TULP1, ZNF76, KIAA0319L, BMI1, WDSUB1, CDKN2B, GBGT1, CACNG4, ZNF398, SNX9, CLMN, UCK2,
PRRG3, MAPK6, EPHB3, UPRT, ZNF766, DPT, SLC66A2, TRIB1, MCOLN1, DPP10, KCNH3, POPDC1, WDPCP, FPR2, MROH7, PHC2, FAM20A, IL17A, B3GALT2, SORCS1, SYNPO, ERC2, CD163L1, MOBP, DMD,
TRAF6, GDF9, CHST15, FSTL1, OXTR, CCL7, CWC27, COL23A1, CRYGN, LMTK3, POC5, ST8SIA5, CLDN16, CSGALNACT1, TEKT3, SLC25A20, HAL, KCNMB2, PNMA1, RNLS, OR1A2, ZFAND3, DNAAF9, SDR42E1, SARDH,
BEST2, MCTP1, SRRM4, PHF20, PRAMEF12, C17orf67, RUNX1, SDR9C7, OR1A1, C22orf15, CD1D, FIGLA, CAPN13, IFRD2, ZNF837, SERP2, TRPM3, MMD, TDRD1, LRIG2, HYLS1, PRSS54, GALNT9, NELL2, MANBA,
DEFB134, CNBP, KRT34, DAAM2, CALY, PLB1, ZNF24, NUDT14, INMT, ZNF80, HTRA3, MAP3K19, PAX2, RAB3B, GGT7, CAPN14, TAAR8, TCF21, MAB21L2, FZD2, OR4X1, PRSS21, CCL14, SDC2, MYH2,
WRNIP1, KLHL38, EPB41L4A, STMN1, TNRC18, ARL15, PPP1R3G, FBXL16, PLEKHA5, TCTN2, TECTA, TRIM54, FSHB, MACIR, ARSH, APOBEC2, CCDC92, COMTD1, TMEM150A, KDF1, HHIPL1, CCN6, TDRD9, JAK1, TMEM169,
CDKN2A, FEZ1, OTUD7A, RDH13, THAP3, ZNF579, PLEKHB1, TLCD3B, HTT, FAM117B, PDCD1, DYRK1A, ASXL1, OR4D5, CACNG5, ARRB1, CSF2, TMEM255B, G0S2, DMXL2, ZBTB2, FAM81B, CLHC1, AARD, SASH1,
EDARADD, PRKCSH, CCDC167, TRPM2, CABP7, NUDT11, INPP5J, INSR, HAPLN1, PAPSS2, CELSR3, UNC45B, ATG2A, TPD52L3, ZFP62, ATF6, MAPKAPK5, ZNF174, DHCR24, TRPV4, ZNF460, CLDN23, CGNL1, USP32, TPBGL,
CDC42EP4, NUDT3, OLR1, GRAMD4, USP44, LAMC3, LY9, OR6C74, SV2C, TNNT1, RP1L1, BPIFB1, CADPS, ZNF541, TMEM89, POU5F2, MAP7D2, UROS, MARCHF10, SLC71A1, CDCP2, JCAD, EZH2, REM1, IKZF5,
CEP68, STX11, GPATCH2L, OR2G6, UBE2E2, TMEM106C, SVEP1, GANAB, TLE1, PPP1R12B, SLTM, PCDHGA8, SOCS6, PIM1, SFRP1, DENND2D, OR4D2, CSF1R, SIX6, ALPK2, OR2T10, HFM1, ZAR1, CADM1, PTPN21,
ZNF16, CPLX3, RTL6, PTHLH, ZNF746, ZNF34, NCAN, TMEM123, ADAP2, TINAGL1, FAM163A, PCIF1, WDR6, AKAP1, GAS2L2, C2CD4A, MAP3K7CL, MANSC1, PFKFB4, LGALS3, MID1, HLF, NKAIN4, TOR1AIP2, CYP2U1,
APOA5, TTC33, SCRIB, RAB11B, RAMP1, SYT5, WDR20, KIF26B, CNTNAP3, MMADHC, HP1BP3, GPR75, CREB1, AZIN1, BCL9, FXYD1, NEO1, PCDHA1, GNAT1, PFKP, CITED2, ZHX1, WBP4, FBXO7, ZNF557,
KRTAP4-6, TMUB2, WDR90, CASR, PPIB, MSH3, ODAD2, CFAP144, TMIE, LRRC23, AKAP9, KLHL27, RCSD1, PYGO1, CUEDC1, RBP2, LMF1, TBC1D9, RGS3, ZMIZ1, CBLN4, ZNF479, RNF138, ZNF778, FBXO47,
MNMIP1, ATPAF1, NET1, ALG12, MBLAC1, CORO2B, ITIH1, COPS7B, CDHR3, CTBP2, OR6F1, PACC1, GFM2, ANKS4B, MAGEB16, GATAD1, SOS1, OTOP3, CELF2, AMACR, CCR5, SHTN1, OGA, PRADC1, RIN3,
SLC26A5, DLG4, TRHDE, CSRNP2, RANBP6, RANBP3, WDR37, ATG9A, CCND2, TIGD5, SMDT1, PRL, BPIFA1, LMTK1, GALE, ERMAP, WNT11, POR, PDGFRA, DENND11, ZBTB34, SLC35A5, CMTM6, PTPRD, PGAM5,
HACL2, CDCA3, MTA1, MAP7, PIK3R5, PRND, ALG9, SLC4A5, DLEC1, BIRC2, LDB3, STAT5B, FYCO1, ZNF648, MRFAP1, ABCB4, SHISAL1, TGM4, TXNDC15, UNC13A, C8orf48, SLC4A1, SMIM29, PCBP3, SLC30A9,
FAM181B, DRC11, FDFT1, MLPH, ARFGAP2, MTCL2, CACNB1, CRHBP, TSPEAR, ZSCAN1, PPIAL4G, ADCK1, TUSC3, PCDHGB6, LAMB3, TLX1, UGT2A3, GH2, INAVA, NFATC4, SPATA32, DNAJB1, ZCCHC17, ELF5, OR10V1,
NXPH1, EPC1, S100A8, DYNC1LI1, CHST6, RXFP1, GABARAPL1, CD86, BORCS7, PTGER3, TACO1, OR5B21, FGD3, SECISBP2, DHX40, CCDC144A, OR1L6, TTLL4, CPN2, HYDIN, ERI3, OXSR1, LMO2, GCLC, SRSF5,
PRDM9, CBFB, CLDN8, CELA2A, KPNA7, INSL4, SZT2, RADIL, ZNF687, CD83, SSX1, PAPOLA, CERS4, TH, MCRIP2, SLURP2, ODF1, TBC1D1, STK40, CDH18, AP3D1, ANKRD34C, MNT, PROCR, CACNG1,
KIR3DL2, NDUFAF2, SLC16A5, RPH3AL, KY, SCGN, FKRP, SLC9A2, OR51G2, IFNA4, CCDC125, EGLN2, TTC22, TBL1X, ARHGAP4, PGBDF, FERD3L, SBF1, PSG8, TMEM143, EPG5, LRRC3B, MYCT1, BCAT2, HMGCS2,
ZNF677, PODXL2, UNC79, LRRC38, MYO1B, STKLD1, ADAM12, GRIK4, SAPCD1, SMUG1, ADAMTSL4, FCHO1, ANKRD2, PRKCG, CBLL1, ELF1, YIPF7, PRRC2C, XPO7, LRRC74A, TMEM190, FAM86B2, VCAN, IKBKG, DNAJC19,
RB1CC1, PODNL1, CATSPERQ, ARL8B, KLKB1, C8orf33, RTN4IP1, ZNF142, COX8C, F5, SHARPIN, ANHX, SOCS5, TRMT11, SLC30A8, MYZAP, FATE1, IGF2R, GCSH, TCEAL1, ZBTB46, MLXIPL, HMGN1, NTSR2, LDB1,
FAM186A, LRRC24, SLAMF7, ULBP3, GSTA1, DDX1, ETV7, MSL3, CPA4, TCFL5, ZNF577, PFKM, ACOXL, SIRAL2, PDZD2, UGGT1, SDHA, E2F3, MRPL1, CCAR2, TSNAXIP1, PPCDC, CCR4, DCBLD1, CIAO2A,
MYB, SMAP1, PCDHGB4, RD3L, RABIF, SAP130, EXOC2, FBXL5, TMEM177, ZFP36L2, GPR142, TUSC2, NICN1, CFAP57, GABRA1, HTR6, ALDH1L1, LIPT1, KIAA0319, ZNF860, PRB2, CLRN2, ACOT13, KRTAP1-4, ARL6IP6,
BRIP1, NUP37, HPX, SLX4, GSDMA, ZNF730, XDH, STAT5A, GUCD1, PSG6, SERPINI1, AADAT, DIP2C, CTRB2, BCAS3, OR4D6, CNTNAP4, RASSF4, CLUL1, CDIN1, CYP4F3, RIT2, CADPS2, MANSC4, CD53,
RTP5, TYROBP, FAM20C, TRPV6, FAM227B, COG2, HOXB3, TIMM8A, ITGA3, COL4A3, PLG, TAFA5, UNC5CL, TMX1, MTMR7, ZNF263, TM2D3, NIPSNAP3A, TRIM49D1, ATG4C, OR52N1, FIRRM, TRIR, UGT2A1, EREG,
UGT8, IQSEC2, GEM, RNF31, CHD8, SP1, LHFPL6, MAP4K2, GNPNAT1, AMZ1, FUCA1, ECT2L, PCNP, TSPAN5, LHX9, AS3MT, SIGLEC1, TBX18, ATG3, SLC36A3, RFPL1, TRPA1, CRYAB, EMP2, DPYS,
TPGS1, MRPS18C, CHRNA4, GALNT11, MGAT1, FAM53B, TMPRSS12, SLC5A3, IGFBPL1, TBC1D22A, PRRX2, KHSRP, SOCS4, BHLHE40, SHOC2, CXCL1, IFNA21, CRNN, PLEKHA8, SYNDIG1L, KIAA0513, SELP, GPR17, NCEH1, CARS2,
FNIP2, OR6B3, CCR3, SLC9C1

Link: https://depmap.org/portal/cell_line/ACH-001577
